Transcription factor: HOXA2 (homeobox A2)
Species: Homo sapiens
Database: ChEA3 tissue library, innate immunity
Content: genes co-expressed with the factor in samples of this tissue

Co-expressed genes (299):
KCNH4, SLC25A39P1, NDUFA1, ASPN, C22orf42, PSG1, DPT, CCKAR, LHX8, PCSK9, XG, PCOLCE, TWIST2, HSPB6, CPXM2, CPNE6, PAX9, CCL11, PODN, PAMR1, CYP39A1, CAPN11, VIT, CRABP2, LCE2A,
F10, ISLR, PSG9, FMOD, ABI3BP, COL6A6, AC139712.2, PDGFRA, LRRC28, RP11-329J18.4, HSPB2, OMD, SVEP1, MOGAT2, ITGA6, AL590762.11, SLC30A3, NLRP10, TXNDC17, FGF5, RFLNB, TBKBP1, KCNJ13, FOXF2, CCDC182,
KRT78, RBPMS2, HAND2, APOC4-APOC2, FST, FBN2, GJB6, PSG10P, ANKRD66, PRRX1, CLCA4, NDUFA3, CST9LP2, DCN, HSPG2, OR10A6, PSG5, PROKR2, MYH14, RPL37A, XKRX, PRELP, CTD-2535P7.1, DUXAP9, KRT76,
RPL9, ACP3, PCDHGA12, MLXIPL, RECK, DOCK5, UHRF2P1, RBM43P1, ATP8A2P2, SOD3, PDGFRB, OTUD7B, MXRA8, SYP, CFAP58, ADAM33, MUC5B, DPP3P2, FRY, DNAJC5G, EPHA10, RPL27, STAC2, RP11-1007J8.1, OR7E94P,
CASS4, RPL28, COL11A2, CLCA3P, MT4, ADGRA2, RDH10, CD248, TAF10, RP3-497J21.1, NXF3, DUSP7, LURAP1L, UQCRB, PSG8, ATP2B3, RP1-317E23.6, PDE1B, PDHA1P1, GABRA4, LGI3, TIE1, PTGFR, MFAP4, FAP,
POLR2J3, RP11-560B16.5, RPL27A, SERPINE2, CYS1, SELENON, KLHL2P1, RPS17, MPL, INSR, FCRLB, AC083855.5, STSP1, HNRNPH1P1, ERG, DLX3, NTN3, FBLN1, RPL37, IGSF10, COL15A1, GFOD1, DDR2, GNRHR2P1, SLIT3,
SP1, KRT3, ITGA8, MAPK6P3, SLC25A3P1, COL16A1, HSPB2-C11orf52, CREB3L2, AC006116.20, TTLL3, RPL23A, GSTM5, LRRN4CL, TIGD1, RP11-162G10.1, AQP7P1, RPL38, TIPE3, PLEKHF1, MTATP6P1, ADCY4, YBX1P8, OST4, GALNT5, INO80B,
LPP, DIAPH2, RPL32, RP13-36G14.3, OMG, DTWD1, ZNF782, TRIM54, TGFB1, GLIS1, AC006427.2, RP11-1017G21.3, DCAF13P3, MEOX2, SETDB2, HOXA3, SNTB2, BTBD18, FKBP2, ZNF528, SMG1P7, RP11-210K20.6, NDUFB3, RPS20P31, RREB1,
OR2D3, FAM157A, ARAP3, PMS2P3, PRRX2, CEP295NL, FCHSD1, H3C3, PRAME, MAP7, NDUFB9, CHRND, OR7E12P, RP11-555K2.2, GPC3, TAS2R18P, INHBE, RPL12, RP11-299H22.3, ATP5MF, AP000769.1, MFSD6, KRT77, ZDHHC3, OCSTAMP,
SHC4, CAVIN1, RP11-206L10.2, RP11-635N19.2, HOXA11, HOXA9, PCDH1, SPDYE16, RP11-477E3.2, SSC5D, TAFA3, RNF220, RP11-777B9.5, CDKN2A, TSPAN17, CYBRD1, RPL36, ITGBL1, HOXC5, CKMT1B, SERTAD2, BRPF1, ST6GALNAC6, SSTR1, HOXA13,
TRERF1, PNPLA7, RPS24, HHLA2, COX7A1, ATP9B, RP1-315G1.1, UBA52, TNFSF14, GOLGA8R, TGFBR3, POP4, GFI1, TOR1AIP2, INTS6, PPARGC1B, RNASE13, LENEP, SLC12A6, HOXC10, ANKS6, GALNT12, RP11-925D8.3, RP11-144O23.22, MZF1,
RP1-134O19.3, BIRC6, PER2, FBXO9, RAP1GAP, PSG7, ATP1B1P1, ALOX5AP, VASN, NDUFA13, GRPEL2P1, GLT8D2, SPDYE15, ATP5MG, MPV17L, PAGE5, SUGCT, HRCT1, LAYN, MID1IP1, SEPSECS, EPHB6, STK38L, ARHGEF40
